Set: Chromosome 18p deletion syndrome
Species: Homo sapiens
Database: Enrichr library Rare Diseases AutoRIF ARCHS4 Predictions
Set type: genes associated with a disease
Resource: https://amp.pharm.mssm.edu/geneshot/

Genes (200):
AC069513.1, ACACA, ACLY, AHCTF1, AHCY, ANAPC1, ANLN, ARHGAP11A, ASCC3, ASPM, ATAD2, AURKA, AURKB, BRCA1, BUB1, BUB1B, CAPRIN1, CCNA2, CCT3, CCT4, CCT5, CCT6A, CCT8, CDC20, CDC25A,
CDC45, CDC6, CDCA2, CDCA5, CDK1, CDK2, CENPH, CEP55, CHML, CIP2A, CKAP5, CNOT1, CPS1, CSE1L, CTNNAL1, CTPS1, DCUN1D5, DDX21, DEK, DEPDC1, DHFR, DHX15, DIAPH3, DSCC1, DTL,
ECT2, EIF3A, ELOVL5, EPB41, ESPL1, EXO1, FADS1, FANCI, FBXO5, FOXM1, FUBP1, G3BP1, GART, GLO1, GMPS, GSPT1, HEATR1, HNRNPA2B1, HNRNPA3, HNRNPU, HS2ST1, HSPA9, HSPD1, IGF2BP3, INCENP,
IPO5, IPO7, KIF11, KIF14, KIF15, KIF20A, KIF20B, KIF23, KIF2C, KIF4A, KIFC1, KPNB1, LAPTM4B, LARP4, LMNB1, LMNB2, LRPPRC, LRRK2, MAD2L1, MASTL, MCM10, MCM2, MCM3, MCM4, MCM7,
ME1, MELK, MKI67, MTHFD1, MUC5B, MYBL2, NAA50, NCAPD2, NCAPG, NCAPG2, NCAPH, NDC1, NEMP1, NOLC1, NPM1, NSD2, NSUN2, NUP153, NUP155, NUP205, NUP50, PAICS, PDIA6, PIP5K1A, PKMYT1,
PLK1, PLK4, POLA1, PPIA, PRC1, PRKDC, PSMD2, PTGES3, PTPN11, PTPN13, QSER1, RACGAP1, RAD21, RAD51, RAD51AP1, RAD54L, RANBP1, RBM12, REXO1L6P, RFC3, RFWD3, RIF1, RRM1, RRM2, SACK1D,
SEPTIN10, SERBP1, SHCBP1, SKA3, SKP2, SLC16A1, SMC2, SMC3, SMC4, SPAG5, SPATA20P1, SRPK1, SRSF1, SSRP1, STIL, STK26, SUPT16H, SUZ12, TARS1, TFDP1, TICRR, TIMELESS, TK1, TMPO, TNPO1,
TOP2A, TOPBP1, TPR, TPX2, TRIP13, TSR1, TUBB, U2SURP, UBA2, UGGT1, USP1, USP17L11, USP17L20, USP17L22, USP17L6P, WDHD1, WWC2, XPO1, XPO5, XPOT, XRCC5, YBX1, YES1, YOD1, ZWINT
